GO term: positive regulation of cartilage development
Species: Canis lupus familiaris
Database: Gene Ontology annotations
Description: Any process that increases the rate, frequency, or extent of cartilage development, the process whose specific outcome is the progression of the cartilage over time, from its formation to the mature structure. Cartilage is a connective tissue dominated by extracellular matrix containing collagen type II and large amounts of proteoglycan, particularly chondroitin sulfate.
Identifier: GO:0061036
Parent terms: is a positive regulation of developmental process; is a positive regulation of multicellular organismal process; is a regulation of cartilage development
Regulates: positively regulates cartilage development
Child terms with annotated genes: positive regulation of chondrocyte differentiation (8)
Aspect: biological process
Evidence codes: IEA electronic annotation

Genes annotated directly (3):
- BMP10 (bone morphogenetic protein 10): involved in, IEA
- GDF2 (growth differentiation factor 2): involved in, IEA
- ZBTB16 (zinc finger and BTB domain containing 16): involved in, IEA

Further genes annotated to more specific terms (7):
ZNF219, PKDCC, SMAD7, GDF5, SOX6, SOX9, SOX5
